# 1-phosphatidyl-1D-myo-inositol 4,5-bisphosphate biosynthetic process

Organism: Bos taurus
Source: Gene Ontology annotations
Aspect: biological process
Evidence codes: IEA electronic annotation; ISS sequence or structural similarity

The chemical reactions and pathways resulting in the formation of 1-phosphatidyl-1D-myo-inositol 4,5-bisphosphate.

Genes annotated directly (4):
- PITPNC1 (phosphatidylinositol transfer protein cytoplasmic 1): involved in, IEA
- PIP4K2A (phosphatidylinositol-5-phosphate 4-kinase type 2 alpha): involved in, IEA
- PIP4K2C (phosphatidylinositol-5-phosphate 4-kinase type 2 gamma): involved in, IEA; ISS
- PIP4K2B (phosphatidylinositol-5-phosphate 4-kinase type 2 beta): involved in, IEA

Identifier: GO:1902635
Synonyms: 1-phosphatidyl-1D-myo-inositol 4,5-bisphosphate anabolism; 1-phosphatidyl-1D-myo-inositol 4,5-bisphosphate biosynthesis; 1-phosphatidyl-1D-myo-inositol 4,5-bisphosphate formation; 1-phosphatidyl-1D-myo-inositol 4,5-bisphosphate synthesis; phosphatidylinositol-4,5-bisphosphate biosynthesis; PtdIns(4,5)P(2) biosynthesis
Parent terms: is a phosphatidylinositol phosphate biosynthetic process; is a 1-phosphatidyl-1D-myo-inositol 4,5-bisphosphate metabolic process
